GO term: glycerol-3-phosphate metabolic process
Species: Gallus gallus
Database: Gene Ontology annotations
Description: The chemical reactions and pathways involving glycerol-3-phosphate, a phosphoric monoester of glycerol.
Identifier: GO:0006072
Synonyms: glycerol-3-phosphate metabolism
Parent terms: is a alditol phosphate metabolic process
Child terms with annotated genes: glycerol-3-phosphate biosynthetic process (1); glycerol-3-phosphate catabolic process (3)
Aspect: biological process
Evidence codes: IBA biological aspect of ancestor; IEA electronic annotation

Genes annotated directly (5):
- GPD1L (glycerol-3-phosphate dehydrogenase 1 like): involved in, IEA
- GPD2 (glycerol-3-phosphate dehydrogenase 2): involved in, IEA; IBA
- GK2 (glycerol kinase 2): involved in, IEA
- GPD1L2 (glycerol-3-phosphate dehydrogenase 1): involved in, IEA
- GPD1 (glycerol-3-phosphate dehydrogenase 1): involved in, IEA; IBA

Further genes annotated to more specific terms (1):
- GK5 (glycerol kinase 5 (putative))
